Organism: Mus musculus
Source: Gene Ontology annotations
Aspect: biological process
Evidence codes: IEA electronic annotation; ISO sequence orthology; ISS sequence or structural similarity

Genes annotated directly (1):
- Lnpk (lunapark, ER junction formation factor): involved in, ISS; IEA; ISO

GO term: endoplasmic reticulum tubular network maintenance
The organization process that preserves the endoplasmic reticulum (ER) tubular network in a stable functional or structural state. The ER tubular network is the ER part that comprises the membranes with high curvature in cross-section.
Identifier: GO:0071788
Synonyms: ER tubular network maintenance
Parent terms: is a cellular component maintenance; is a endoplasmic reticulum tubular network organization
